Organism: Homo sapiens
Source: Harmonizome dataset GWASdb SNP-Phenotype Associations
Set type: phenotype
Association: gene-phenotype associations by manual GWAS curation
Measurement: genetic association by data aggregation from genome-wide association and other genetic association studies

Genes (16):
IRF4, ACOXL, FSHR, SP140, TTC7A, IRF8, PTGFRN, LRP1B, FARP2, PHACTR2, AOPEP, RMDN2, GLI2, CELA2A, F13B, CNNM3

Gene list: erectile abnormalities
Link: http://jjwanglab.org/gwasdb/gwasdb2/gwasdb2/go_trait/HP:0100639
